Gene set: MHH-PREB-1
Species: Homo sapiens
Database: Harmonizome dataset Sanger Dependency Map Cancer Cell Line Proteomics
Description: cell line derived from B-Cell Non-Hodgkin's Lymphoma Tumour (Cell Model Passports, SIDM00388)
Link: https://cellmodelpassports.sanger.ac.uk/passports/SIDM00388
Set type: cell line
Association: gene-cell line associations by differential expression of genes across cell lines
Measurement: protein expression by mass spectrometry

Higher abundance (99):
PSMA5, KHSRP, TACC3, UBR7, DCK, MBNL1, DCTN6, TMPO, HCFC1, CKAP2, STK36, SCAF4, RPLP2, OGFR, USP11, ZRANB2, AIMP1, BRD3, CRACR2B, SARNP, SOD1, TRPC3, CD81, C11orf58, DOK3,
FAM107B, CDCA8, SRSF11, CBX3, SNRPC, DR1, DNAJC8, POU2F1, RNASEH2C, KIF2C, FIP1L1, NDUFAB1, RANGRF, UPF2, STK39, HMGB1, TCEA1, FKBP5, DBI, HIP1R, ERBB2, LSM4, TNFAIP8, C1orf52, CDCA5,
CGGBP1, GLRX, NXN, CHMP4B, SF3B5, SF3A1, SF3B2, PHF5A, INCENP, BCL7A, EIF4E2, SUMO1, PHGDH, PCSK2, PDCD4, SRP9, DUT, LOC105375230, EIF4EBP1, PSAT1, CBX4, KIF11, PSME1, TCF3, GABPA,
LRRK1, TRIM72, SERBP1, ACIN1, UBQLN1, PSMD4, ANP32A, MYCBP, HMGN5, SEPHS1P7, CBFB, NUCLEOLIN, PDLIM1, SSU72, MZT2B, EHD3, SMNDC1, NASP, TPD52, RNF126, ZC3H4, STMN2, MAN2A1, LUC7L2

Lower abundance (99):
ABHD6, ANKLE2, ARHGAP12, ATL3, BCAT2, BECN1, BOP1, CCDC121, CFTR, CIP2A, CLPTM1, DAP3, DDOST, DDX50, DNAJC10, EMC1, EMC2, EXD2, EXOC7, FUNDC2, GANAB, GOLT1B, HADHA, HADHB, HECTD3,
HSDL2, IGHVII-60-1, ITGAV, JAK1, LMAN2, LOC440792, MEN1, MLEC, MRPL19, MRPL2, MRPL23, MRPL28, MRPL3, MRPL33, MRPL37, MRPL39, MRPL41, MRPL44, MRPS34, MSH6, MTFR1, NDUFA13, NDUFA6, NDUFA9, NDUFAF4,
NDUFB4, NDUFS3, NDUFS7, NNMT, NSF, NUP155, NUP188, OPA3, OSBPL3, PAFAH1B1, PAK1IP1, PHB2, PHF14, PIAS1, PMPCA, PMPCB, POFUT1, PRKDC, PRPF8, RAB2A, RAB5C, RBM19, RBMS1, RETSAT, RPN1,
RPN2, RYBP, S100A11, SFXN2, SIRT3, SLC35B2, SORBS3, SP100, SP110, SPCS2, SPCS3, SSR4, STX5, SUSD2, SYNRG, TGOLN2, TLE1, TMEM33, TTYH2, TWF1, UCKL1, UTRN, ZMPSTE24, ZNF740
